Bacillus velezensis FZB42: curated Gene Ontology annotations
Source: UniProt-GOA
Evidence codes: IDA direct assay; ISS sequence or structural similarity

8-amino-7-oxononanoate synthase activity (molecular function, GO:0008710)
- RBAM_016840 (8-amino-7-oxononanoate synthase 1): enables, ISS

glycerol kinase activity (molecular function, GO:0004370)
- glpK (Glycerol kinase): enables, ISS

glycine C-acetyltransferase activity (molecular function, GO:0008890)
- RBAM_016840: enables, ISS

pyridoxal phosphate binding (molecular function, GO:0030170)
- RBAM_016840: enables, ISS

biotin biosynthetic process (biological process, GO:0009102)
- RBAM_016840: involved in, ISS

defense response to Gram-positive bacterium (biological process, GO:0050830)
- pznA (Plantazolicin): involved in, IDA PMID:21950656; involved in, IDA PMID:20971906

glycerol metabolic process (biological process, GO:0006071)
- glpK: involved in, ISS

symbiont-mediated cytolysis of host cell (biological process, GO:0001897)
- pznA: involved in, IDA PMID:20971906

Gram-positive-bacterium-type cell wall (cellular component, GO:0009275)
- pznA: located in, IDA PMID:21950656; located in, IDA PMID:20971906

extracellular region (cellular component, GO:0005576)
- pznA: located in, IDA PMID:21950656; located in, IDA PMID:20971906
